# DNA-templated transcription termination

Organism: Aspergillus nidulans FGSC A4
Source: Gene Ontology annotations
Aspect: biological process
Evidence codes: IEA electronic annotation

The completion of transcription: the RNA polymerase pauses, the RNA-DNA hybrid dissociates, followed by the release of the RNA polymerase from its DNA template.

Genes annotated directly (2):
- ANIA_08853 (translation termination factor snpA): involved in, IEA
- ANIA_00321 (DNA-directed RNA polymerase III core subunit RET1): involved in, IEA

Further genes annotated to more specific terms (18):
ANIA_00192, ANIA_00752, ANIA_00809, ANIA_01447, ANIA_02415, ANIA_03812, ANIA_03933, ANIA_04219, ANIA_05124, ANIA_06558, ANIA_08276, ANIA_09102, ANIA_10316, ANIA_10970, ANIA_11183, ANIA_11224, rai1, ssuA

Identifier: GO:0006353
Synonyms: DNA-dependent transcription, termination; DNA-templated transcription, termination; termination of DNA-dependent transcription; termination of transcription, DNA-dependent
Parent terms: is a RNA biosynthetic process; part of DNA-templated transcription
Child terms with annotated genes: termination of RNA polymerase I transcription (8); termination of RNA polymerase II transcription (7); termination of RNA polymerase III transcription (8)
